Organism: Rattus norvegicus
Source: miEAA, GO Annotations indirect mature

microRNAs (1):
rno-miR-26a-5p

microRNA set: negative regulation of axon extension (GO:0030517)
